Relations of Saccharomyces cerevisiae CCZ1 in curated interaction databases, through Pathway Commons

CCZ1 interacts with ADA2 (IntAct) [PMID 21734642]; CCR4 (BioGRID) [PMID 29158339]; CCT8 (IntAct) [PMID 19536198]; SGF29 (IntAct/BioGRID) [PMID 21734642]; TAF12 (IntAct/BioGRID) [PMID 21734642]; YAP1 (IntAct) [PMID 16554755].